# positive regulation of hippo signaling

Organism: Drosophila melanogaster
Source: Gene Ontology annotations
Aspect: biological process
Evidence codes: IBA biological aspect of ancestor; IDA direct assay; IEA electronic annotation; IGI genetic interaction; IMP mutant phenotype; IPI physical interaction

Any process that activates or increases the frequency, rate or extent of hippo signaling.

Genes annotated directly (42):
- Hipk (Homeodomain interacting protein kinase): involved in, IMP PMID:33668437
- DCAF12 (DDB1 and CUL4 associated factor 12): involved in, IGI with yki PMID:31857346
- Vap33 (VAMP-associated protein 33kDa): involved in, IMP PMID:38240353
- pod1 (pod1 coronin): involved in, IGI with hpo PMID:33162394; IBA
- ex (expanded): involved in, IGI with hpo PMID:16341207; IGI with ft PMID:16996265; IMP PMID:17258190; IGI with wts PMID:18077345; 16 more
- pyd (polychaetoid): involved in, IGI with yki (part of R8 cell development) PMID:34748546
- alpha-Spec (alpha Spectrin): acts upstream of, IMP PMID:25826608
- dco (discs overgrown): involved in, IMP PMID:19574458
- Schip1 (Schwannomin interacting protein 1): involved in, IMP PMID:26954546; IBA
- mir-7 (mir-7 stem loop): involved in, IMP PMID:32888651
- hppy (happyhour): involved in, IGI with wts PMID:26364751; IMP PMID:27462435
- ft (fat): involved in, IGI with hpo PMID:16996265; IMP PMID:16996265; IMP PMID:17045801; IGI with wts PMID:18077345; 11 more
- Mer (Merlin): involved in, IGI with ex, hpo PMID:16341207; IMP PMID:17258190; IGI with ft PMID:18256197; IGI with ex, yki PMID:19531584; 7 more
- Ptp61F (Protein tyrosine phosphatase 61F): involved in, IMP PMID:36384105
- 14-3-3zeta (14-3-3zeta): involved in, IGI with yki PMID:19900439; IMP PMID:26821647; IGI with 14-3-3epsilon PMID:34355153
- Git (G protein-coupled receptor kinase interacting ArfGAP): involved in, IGI with hpo PMID:25484297; IGI with Vha68-2 PMID:38240353
- Fbxl7 (F-box and leucine-rich repeat protein 7): involved in, IMP PMID:25107277
- Cul4 (Cullin 4): involved in, IGI with yki PMID:31857346
- crb (crumbs): involved in, IMP PMID:20362445; IGI with ex PMID:20498073; IGI with Mer PMID:20498073; IGI with kibra PMID:20498073; 5 more
- Hsc70-3 (Heat shock protein 70 cognate 3): involved in, IMP PMID:36215479
- Pka-C1 (Protein kinase, cAMP-dependent, catalytic subunit 1): involved in, IMP PMID:23752589
- Rae1 (Rae1): involved in, IMP PMID:27494403
- Csk (C-terminal Src kinase): involved in, IGI with hpo PMID:25446534
- ds (dachsous): involved in, IMP PMID:18621676; IMP PMID:22399682; IMP PMID:27746048; IEA
- Pez (Pez): involved in, IPI with kibra PMID:22305752; IMP PMID:34355153; IGI with pyd (part of R8 cell development) PMID:34748546; IBA
- l(2)gl (lethal (2) giant larvae): involved in, IMP PMID:20362447; IGI with ft PMID:24743776; IMP PMID:38240353
- RtGEF (Rho-type guanine nucleotide exchange factor): involved in, IGI with yki PMID:25484297; IGI with hpo PMID:25484297; IMP PMID:38240353
- ed (echinoid): involved in, IGI with yki PMID:22280890; IGI with sav PMID:22280890; IMP PMID:22280890; IMP PMID:26821647
- mir-8 (mir-8 stem loop): involved in, IMP PMID:29945869; IMP PMID:33203680
- elgi (early girl): acts upstream of, IMP PMID:30699121
- 14-3-3epsilon (14-3-3epsilon): involved in, IGI with yki PMID:19900439; IMP PMID:34355153
- ptc (patched): involved in, IMP PMID:28667262
- Prp4k (Pre-mRNA processing factor 4 kinase): involved in, IGI with wts PMID:29695716
- lig (lingerer): involved in, IGI with sav PMID:26117838; IMP PMID:26117838
- kibra (kibra): involved in, IDA PMID:20159598; IGI with ex PMID:20159598; IGI with sav PMID:20159598; IGI with Mer PMID:20159598; 16 more
- pll (pelle): involved in, IGI with Cka PMID:26824654
- Tsc1 (Tsc1): involved in, IMP PMID:26474042
- Pax (Paxillin): involved in, IMP PMID:39794306
- msn (misshapen): involved in, IGI with wts PMID:25453828; IGI with hpo PMID:26437443; IGI with hppy PMID:27462435
- Rox8 (Rox8): involved in, IMP PMID:33203680
- Leash (leash): involved in, IMP PMID:24114784; IMP PMID:29364502
- Tao (Tao): involved in, IGI with wts PMID:22075147; IGI with yki PMID:22075147; IGI with wts PMID:22075148; IGI with yki PMID:22075148; 6 more

Complexes and other annotated entities (1):
- KIBRA-EX-MER complex: involved in, IDA PMID:2858562

Identifier: GO:0035332
Synonyms: positive regulation of hippo signaling pathway
Parent terms: is a regulation of hippo signaling; is a positive regulation of intracellular signal transduction
Regulates: positively regulates hippo signaling
